# Slc30a1

Organism: Mus musculus
Source: miEAA, NPInter mature

microRNAs (5):
mmu-miR-23a-3p, mmu-miR-23b-3p, mmu-miR-294-3p, mmu-miR-30c-2-3p, mmu-miR-873a-5p
